# PMC4028079-12864 2013 7037 MOESM2 ESM.xlsx-GWAS-GWE-GWL analysis-GWA MASTL

Organism: Homo sapiens
Source: Enrichr library Rummagene kinases
Set type: gene sets mined from supplementary tables of open-access papers
Resource: https://rummagene.com/

Genes (1683):
AACS, AADAC, AADAT, ABCA1, ABCA7, ABCB9, ABCE1, ABCG5, ABI3, ABLIM1, ABRACL, ABTB3, ACAD10, ACADL, ACER2, ACOXL, ACP1, ACP2, ACP6, ACSM2A, ACSM2B, ACTB, ADAM10, ADAM22, ADAM28,
ADAM30, ADAMTS1, ADAMTS14, ADAMTS2, ADAMTS20, ADAMTS3, ADAMTS5, ADAMTSL3, ADCY3, ADCY8, ADGB, ADGRB3, ADGRD1, ADGRE2, ADGRE5, ADGRF4, ADGRL3, ADH1A, ADH1B, ADH1C, ADIPOQ, ADK, ADRA1A, ADRA2A, ADSS2,
AEBP2, AFG1L, AGBL1, AGBL2, AGMO, AGPAT4, AHR, AHRR, AJAP1, AKAP13, AKAP6, AKAP7, AKR1B1, AKR1B10, AKR1B15, AKR1E2, ALCAM, ALDH4A1, ALKAL2, ALKBH8, ALPG, ALPI, ALPK2, ALPK3, ALPP,
ALX4, AMIGO2, AMPH, ANAPC1, ANAPC4, ANGPT1, ANK3, ANKH, ANKHD1, ANKHD1-EIF4EBP3, ANKIB1, ANKRD11, ANKRD33B, ANKRD50, ANTXR1, ANXA6, AP1B1, AP1S1, AP2A2, AP3B1, AP4E1, AP5Z1, APOA4, APOA5, APOBEC2,
APOE, APOH, APP, AREL1, ARFGEF1, ARG1, ARHGAP1, ARHGAP44, ARHGAP45, ARHGAP8, ARHGDIB, ARHGEF28, ARHGEF3, ARHGEF7, ARID1B, ARL4A, ARMC3, ARMC7, ART3, ASB1, ASB3, ASB7, ASIC2, ASPHD1, ATF3,
ATG5, ATOSA, ATP10A, ATP10B, ATP10D, ATP5PD, ATP8B1, ATP8B3, ATP8B4, ATP9B, ATXN1, AUH, AUTS2, AVEN, AVL9, AXIN1, AXIN2, B4GALNT2, BAG5, BAG6, BAMBI, BANF2, BANK1, BATF3, BAZ1A,
BBS9, BBX, BCAS1, BCKDK, BCL2L14, BCL9L, BEST1, BFSP1, BHLHE40, BICC1, BIN1, BLK, BLM, BLMH, BLTP1, BMP2, BMP4, BMP5, BMP8A, BMP8B, BMS1, BOD1, BOD1L2, BPHL, BPNT2,
BSPH1, BSPRY, BST1, BTBD16, BTNL2, BUD13, C1QTNF4, C1RL, C1S, CA12, CAAP1, CACNA1C, CACNA1D, CACNA1G, CACNA1S, CACNA2D3, CADM1, CADPS, CADPS2, CALCRL, CAMK4, CAMKK2, CAMTA2, CANX, CARMIL1,
CARNS1, CARTPT, CASS4, CAT, CATSPERB, CAV1, CAV2, CBLN1, CBLN2, CBLN4, CBX3, CCDC112, CCDC15, CCDC158, CCDC170, CCDC25, CCDC3, CCDC54, CCDC6, CCDC71L, CCDC83, CCL25, CCN1, CCNB2, CCND1,
CCNE2, CCNG1, CCNT1, CCNY, CCSER1, CCT6B, CD200R1, CD200R1L, CD2AP, CD33, CD38, CD46, CD82, CD8B, CD8B2, CDC50B, CDC73, CDCA4, CDCA7L, CDCP1, CDH11, CDH13, CDH17, CDH19, CDH4,
CDH5, CDH7, CDHR3, CDK1, CDK6, CDKAL1, CDO1, CDR2L, CEBPZ, CEL, CELF1, CELF2, CELF4, CELSR1, CEMIP, CENPC, CENPO, CENPP, CEP164, CETN1, CFH, CHD1, CHID1, CHL1, CHRM3,
CHRNA2, CHRNA9, CHRNE, CHST15, CHST2, CIAO2A, CILP, CISD1, CKAP2, CKAP5, CLCC1, CLEC16A, CLEC2L, CLEC3B, CLN8, CLPB, CLU, CLVS1, CMIP, CMTM7, CNGB1, CNMD, CNN2, CNOT4, CNOT6,
CNPY4, CNST, CNTFR, CNTN5, CNTNAP2, CNTNAP5, COG4, COG6, COL23A1, COL24A1, COL25A1, COL6A3, COLEC12, COMMD1, COPS2, COPZ1, CORIN, COX7A2L, CPA6, CPE, CPM, CPPED1, CPQ, CPSF2, CR1,
CR1L, CR2, CREB5, CREG2, CRH, CRMP1, CRTC3, CRX, CRY2, CRYBB3, CSF3R, CSGALNACT1, CSMD1, CSMD2, CSMD3, CSNK1A1, CSNK1G1, CST11, CST8, CSTF1, CTIF, CTNNA2, CTRB1, CTRB2, CTTNBP2,
CUL1, CUX1, CUX2, CWF19L2, CXCL10, CXCL11, CYB561, CYP26B1, CYP4A11, CYP4A22, CYSTM1, CYTH3, CYYR1, DACH1, DAPK1, DAPK2, DBH, DCC, DCT, DDAH1, DDB2, DDHD1, DDR2, DDX41, DECR2,
DEFA5, DES, DEXI, DHDH, DHX40, DIAPH1, DIAPH3, DIP2C, DIS3L2, DISC1, DLC1, DLEU7, DLG2, DLGAP2, DLL3, DLST, DMAC1, DMRT2, DMRTB1, DMTF1, DNAAF11, DNAH11, DNAH17, DNAH3, DNAH5,
DNAI4, DNAJB13, DNAJB6, DNAJC5B, DND1, DNTT, DOCK4, DOCK8, DOK5, DPP6, DPY19L1, DRD1, DSC3, DSEL, DSG2, DTNA, DTNB, DTWD1, DTWD2, DTX1, DUSP6, DYRK2, DYRK3, DYSF, E2F3,
EBF3, ECH1, ECHDC3, EDNRA, EFCAB3, EFEMP1, EFHD2, EFR3A, EGFR, EGLN3, EIF4E3, ELAVL1, ELF5, ELL, ELMO1, ELOVL4, EML4, EML5, EML6, EMX2, ENC1, ENDOD1, ENGASE, ENO3, ENPP7,
EP300, EPAS1, EPHA1, EPHA4, EPHX2, EPS15, ERBIN, ERCC6L2, ERG, ERO1A, ERO1B, ESCO2, ESD, ESPN, ESRRG, ETF1, ETFB, ETS1, ETV6, EXO1, EXOC2, EYA1, F13A1, FA2H, FABP5,
FABP5P3, FADD, FAM114A1, FAM117B, FAM133A, FAM133B, FAM135A, FAM135B, FAM184A, FAM193B, FAM20C, FAM220A, FAM220BP, FAM227B, FAT4, FBXL14, FBXL17, FBXO15, FBXO8, FBXW7, FCF1, FER, FERD3L, FERMT2, FGD4,
FGF1, FGF18, FGF7, FGF9, FHAD1, FHIT, FHL2, FIG4, FKBP1A, FKBP1C, FKBP8, FKBP9, FKBPL, FLT1, FMN1, FMO1, FN1, FNBP4, FNDC1, FOCAD, FOXC1, FOXN3, FOXO3, FPR1, FRG1,
FRMD4B, FRMD6, FSCN1, FSHB, FSHR, FSIP2, FST, FSTL5, FTO, FURIN, FUS, FUT8, GABRB2, GABRB3, GADD45G, GAK, GAL3ST4, GALC, GALK2, GALNT15, GALNT17, GALNT18, GALP, GAS7, GASK1B,
GATB, GBP1, GBP2, GBP3, GBP5, GDF3, GFPT2, GGT5, GJA5, GJD4, GLI3, GLIPR2, GLIS3, GLP2R, GLRX3, GLT8D2, GNG4, GNPNAT1, GOLGA5, GOLIM4, GP1BA, GP6, GPAM, GPATCH2L, GPHB5,
GPR12, GPR137B, GPR139, GPR141, GPR176, GPR39, GPR75-ASB3, GPR87, GPRC5B, GRAMD4, GRHL2, GRIA1, GRIA2, GRIA4, GRID2, GRIK2, GRIN2A, GRM1, GRM3, GRM8, GTF3A, GTF3C5, GTPBP8, GUCA1B, GUCY1B1,
GUCY2C, H1-0, H2BC13, H2BC5, H4C1, H4C11, H4C12, H4C13, H4C14, H4C15, H4C16, H4C2, H4C3, H4C4, H4C5, H4C6, H4C8, H4C9, HAAO, HACL1, HARS1, HARS2, HAUS4, HBE1, HBEGF,
HDAC2, HDAC9, HDDC2, HECTD4, HEPACAM, HGF, HID1, HIP1, HIVEP1, HLA-DOB, HLA-DQA1, HLA-DQA2, HLA-DQB1, HLA-DQB2, HLA-DRA, HLA-DRB1, HLA-DRB3, HLA-DRB4, HLA-DRB5, HLCS, HLX, HMBOX1, HMGN3, HNRNPA2B1, HOXD1,
HPD, HS3ST1, HS3ST3B1, HSP90B1, HSP90B2P, HSPA9, HTR1B, HTR2A, HUNK, HYDIN, ICA1, ICE1, ID4, IDUA, IFNA1, IFNA10, IFNA13, IFNA14, IFNA16, IFNA17, IFNA2, IFNA21, IFNA4, IFNA5, IFNA6,
IFNA7, IFNA8, IFT43, IGF1R, IGIP, IGSF11, IK, IL10, IL15, IL15RA, IL17RD, IL19, IL2RA, IL34, INHBE, INPP4B, INPP5D, INPP5K, INSC, INTS10, IPMK, IQCK, IQGAP2, IRAK1BP1, IRF2BP2,
IRX3, IRX6, ISG20, ISX, ISYNA1, ITGB3, ITGBL1, ITPR1, ITSN2, IZUMO3, JADE2, JMJD7-PLA2G4B, KANK4, KANSL1, KANSL1L, KANSL2, KATNBL1, KATNIP, KBTBD2, KBTBD4, KBTBD8, KCNA4, KCNB2, KCNG3, KCNH8,
KCNIP1, KCNK10, KCNMB2, KCNT2, KCTD12, KCTD16, KCTD2, KDM2A, KIAA1143, KIAA1217, KIAA1671, KIF13B, KIF15, KIF1C, KIF21B, KIF24, KITLG, KLF6, KLF7, KLHL25, KLK12, KLRC1, KLRC2, KLRC4, KMT2C,
KNOP1, KPNA7, KPNB1, KRT4, L3MBTL1, L3MBTL2, L3MBTL4, LACTB, LACTB2, LAMTOR4, LAPTM5, LARGE1, LARP4B, LCORL, LDB2, LELP1, LGR5, LHX3, LIG4, LINGO2, LINS1, LIPC, LIPG, LIPK, LIPM,
LIPN, LMO4, LMTK2, LMX1A, LNX2, LPAR1, LPAR5, LPCAT3, LRATD1, LRATD2, LRFN2, LRGUK, LRIG1, LRP1B, LRP4, LRRC25, LRRC32, LRRC37A, LRRC37A2, LRRC37A3, LRRC37B, LRRC52, LRRC8B, LRRC8C, LRRC8D,
LRRK2, LRRN2, LRRTM4, LSM5, LSMEM1, LTBP2, LTC4S, LUZP2, LY6G5B, LY6G5C, MADD, MAF, MAFK, MAGI2, MAGOHB, MAMDC2, MAML1, MAP10, MAP1B, MAP3K2, MAP4K5, MAPK1, MAPK10, MAPK14, MAPKAP1,
MAPKAPK2, MAPRE2, MAPT, MARCHF1, MARCHF2, MARCHF4, MARK2, MAT1A, MATN1, MBNL1, MBP, MC2R, MCEE, MCFD2, MCM7, MCPH1, MED12L, MED13L, MED30, MED4, MEF2C, MEGF10, MEGF11, METAP1D, MEX3B,
MFSD2A, MGA, MGAT4B, MGAT5, MGMT, MICA, MICAL3, MICB, MIER1, MIGA1, MINAR1, MINDY2, MINK1, MIS18A, MITF, MKLN1, MLPH, MME, MMP10, MN1, MNS1, MON1B, MORN1, MOS, MPND,
MRGPRF, MROH1, MRPL16, MRPL42, MRPL58, MRPL9, MS4A2, MS4A3, MS4A4A, MS4A4E, MS4A6A, MS4A6E, MSH5, MSI2, MTAP, MTCH2, MTCL1, MTDH, MTIF3, MTMR11, MTSS2, MUC19, MUC21, MVB12B, MYBPC3,
MYCL, MYCLP1, MYO16, MYO1B, MYO5C, MYOCD, MYOM2, MYRFL, MYT1L, N4BP2, N4BP3, NAA40, NALF1, NAMPT, NAV1, NAV2, NAV3, NCAM1, NCOA1, NCS1, NDN, NDUFA12, NDUFA9, NDUFAF6, NDUFAF7,
NDUFS3, NDUFS4, NECAB1, NEDD1, NEDD9, NEGR1, NEK3, NEU3, NFASC, NFATC1, NFE2, NFE2L3, NFIB, NFYA, NGEF, NGFR, NID1, NKX2-6, NLRP2, NLRP4, NLRP7, NME8, NOB1, NODAL, NOTCH4,
NOVA1, NPBWR1, NPEPPS, NPHP4, NPS, NPSR1, NPTX2, NPVF, NQO1, NR1H3, NR2E1, NRG1, NRG2, NRN1, NRP1, NRP2, NRXN1, NRXN3, NSF, NSL1, NTM, NTRK3, NUDT1, NUDT15, NUF2,
NUP160, NUP210, NUP88, NWD2, NYAP1, NYAP2, NYNRIN, OAS1, OAS2, OAS3, OAT, OLIG2, ONECUT2, OPN5, OR10K2, OR10V1, OR2AJ1, OR2B2, OR2L13, OR2T12, OR2T33, OR2T8, OR2W3, OR51B4, OR52E2,
OSBPL10, OSBPL1A, OSBPL9, OSER1, OSM, OSTF1, OSTN, OTOA, OTUD7B, OTULIN, OTULINL, P2RY1, P2RY12, P2RY14, PABPC1, PABPC3, PACSIN3, PAGR1, PAIP2B, PAK4, PALM2AKAP2, PAPSS1, PARD3B, PARP16, PATL1,
PAX3, PAX7, PAX8, PBK, PBX3, PCDH10, PCDH15, PCDH20, PCDH9, PCDHA1, PCDHA2, PCDHA3, PCDHA4, PCDHA6, PCDHA8, PCLAF, PCMTD2, PCSK5, PDE11A, PDE1A, PDE1C, PDE4B, PDE4D, PDPR, PDS5A,
PDZD2, PDZD9, PEX2, PFDN1, PFKFB3, PFKP, PGF, PHACTR1, PHACTR2, PHB1, PHF2, PHF21B, PHIP, PHKB, PHOSPHO1, PHOX2B, PHTF2, PICALM, PIEZO2, PIK3C2G, PILRB, PINX1, PIP4K2A, PIP4P2, PIP5K1C,
PITPNA, PITPNC1, PITPNM1, PITRM1, PIWIL4, PKD1L2, PKIA, PKN2, PKNOX2, PKP2, PLA2G4A, PLA2G4B, PLAG1, PLAGL1, PLCB4, PLCG2, PLCH1, PLCL1, PLCL2, PLD2, PLD5, PLEKHA1, PLEKHF2, PLSCR5, PMP2,
POC1B, PODXL, POLR1F, POLR2E, POLR2L, POU4F2, POU5F1, POU5F1B, PPFIA1, PPFIA2, PPIB, PPM1H, PPP1R14C, PPP1R16B, PPP1R1C, PPP1R35, PPP4R1, PPP4R2, PRDM1, PRDM2, PRICKLE2, PRIM2, PRKAG2, PRKCA, PRKCB,
PRKCH, PRKD1, PRKD2, PRKD3, PRKN, PRLR, PROX1, PROX2, PRR13, PRRT1, PRSS36, PRUNE2, PSMA3, PSMA4, PSMC3, PSMC6, PSORS1C2, PTCH1, PTEN, PTK2B, PTPMT1, PTPN11, PTPN12, PTPN13, PTPN21,
PTPRA, PTPRD, PTPRJ, PTPRM, PTPRN2, PTPRS, PTPRT, PTPRU, PTRHD1, PURA, PVRIG, PXYLP1, QPCT, RAB11FIP2, RAB11FIP3, RAB32, RAB3IL1, RAB44, RAB7A, RABEP1, RAC1, RADIL, RAI14, RAN, RAP1GAP2,
RAPGEF2, RAPGEF5, RAPSN, RARG, RASA3, RASEF, RASGEF1C, RASGRP3, RASL11A, RASSF5, RAVER1, RBBP9, RBFOX1, RBFOX3, RBM19, RBMS1, RBMS3, RBPJ, RBX1, RCHY1, RCOR2, RDH13, RECK, REEP6, REPS1,
RERE, RET, RFC5, RFPL1, RFPL2, RFPL3, RFPL4A, RFPL4AL1, RFTN1, RFX3, RGMA, RGS16, RGS4, RGS5, RGS6, RGS9, RHOD, RHOF, RHOH, RHOU, RIC8B, RIMS1, RIMS3, RNASE2, RNASE3,
RNASEL, RNASET2, RNF111, RNF114, RNF216, RNF43, ROBO1, RORA, RORB, RPH3A, RPN1, RPP21, RPS20, RPS6KL1, RRBP1, RRP15, RRS1, RSBN1L, RTF2, RTN1, RTTN, RUNDC3A, RXFP1, RXRA, RXRG,
RYR1, RYR3, SALL1, SAP18, SATB2, SAXO2, SC5D, SCARA3, SCARB1, SCCPDH, SCFD1, SCG5, SCIMP, SCN2A, SCN2B, SCN4A, SCRN3, SDC2, SDC3, SDF2L1, SDHB, SDK1, SDK2, SEC16B, SECISBP2L,
SEMA4D, SEMA5A, SEMA6D, SEPTIN3, SERAC1, SERBP1, SERPINA1, SERPINB5, SERPINI1, SETD1B, SFMBT2, SFTPD, SGCZ, SGF29, SGK1, SGMS2, SGTB, SH2D4B, SH3BGR, SH3BGRL2, SH3GL3, SH3PXD2A, SH3YL1, SHANK2, SHISA6,
SHOC2, SHROOM3, SIGLEC1, SIGLEC15, SIGLEC24P, SIGLEC6, SIGLECL1, SIM1, SIPA1L1, SIPA1L2, SLC10A5, SLC10A6, SLC10A7, SLC13A3, SLC14A1, SLC16A5, SLC1A3, SLC1A4, SLC22A2, SLC22A3, SLC23A2, SLC24A2, SLC24A3, SLC24A4, SLC25A29,
SLC27A2, SLC2A12, SLC2A13, SLC30A8, SLC31A1, SLC31A2, SLC35B4, SLC35C1, SLC35D1, SLC35F2, SLC35G3, SLC35G4, SLC35G5, SLC35G6, SLC37A1, SLC38A4, SLC38A6, SLC39A13, SLC43A2, SLC45A3, SLC4A1, SLC4A4, SLC4A9, SLC52A1, SLC52A2,
SLC61A1, SLC6A2, SLC7A10, SLC9A1, SLC9A3, SLC9A8, SLC9A9, SLIT2, SMARCA2, SMARCB1, SMOC2, SMOX, SMPDL3B, SMUG1, SMYD3, SNAI1, SNX1, SNX13, SNX19, SNX24, SNX29, SNX29P2, SNX3, SNX31, SNX5,
SNX7, SNX8, SOCS1, SOCS6, SORCS3, SORL1, SOX1, SOX5, SOX6, SOX7, SP7, SPACA3, SPACA7, SPAG16, SPAG17, SPAG6, SPATA16, SPATA17, SPATA2, SPATA7, SPATS1, SPI1, SPPL2A, SPPL2C, SPRR2A,
SPRR2B, SPRR2D, SPRR2E, SPRR2F, SPRR2G, SPRY4, SPTSSA, SQOR, SQSTM1, SRA1, SRC, SREBF2, SRGAP3, SRRM4, SSBP4, ST3GAL1, ST6GAL1, ST6GALNAC3, ST8SIA3, STAC3, STAG3, STARD9, STAT4, STBD1, STC1,
STK3, STK32B, STMN4, STX1B, STX3, STX4, STYK1, STYX, SUCLA2, SUCLG2, SUCNR1, SUDS3, SUGT1, SULT2A1, SUPT4H1, SVOP, SYK, SYNE1, SYNE2, SYNPR, SYPL1, SYT1, SYT2, SYTL2, TAB2,
TADA2B, TAF6, TAFA2, TAFA5, TANC2, TAS2R1, TAS2R41, TAS2R60, TASOR, TATDN3, TBATA, TBC1D1, TBC1D2, TBC1D22A, TBC1D32, TBC1D7, TBCD, TBP, TBPL2, TBX3, TBX5, TC2N, TCERG1L, TDG, TEAD1,
TEAD4, TEK, TENM2, TENT5B, TERT, TESPA1, TET2, TG, TGDS, THADA, THRA, THSD1, THSD7A, THSD7B, TIAM2, TICAM2, TLE1, TLE3, TLE4, TLL2, TLN2, TLR5, TM4SF20, TMC3, TMED3,
TMED7, TMED7-TICAM2, TMED9, TMEM106B, TMEM116, TMEM117, TMEM120B, TMEM132B, TMEM132C, TMEM132D, TMEM132E, TMEM168, TMEM184A, TMEM259, TMEM37, TMEM42, TMEM54, TMEM71, TMPRSS11A, TMPRSS11B, TMPRSS11F, TMPRSS15, TMTC3, TNFRSF21, TNFRSF8,
TNFSF18, TNXA, TNXB, TOM1L1, TOM1L2, TP53I11, TP53INP1, TP63, TPCN2, TPM1, TRA, TRAC, TRAM1, TREM2, TREML2, TREML4, TRIB2, TRIM29, TRIM63, TRIO, TRIOBP, TRIP12, TRIP4, TRIQK, TRIT1,
TRMT61A, TRPC3, TRPC4, TRPM3, TRPM6, TRPM7, TRPS1, TSHZ2, TSHZ3, TSPAN18, TSPAN4, TSPAN5, TSPOAP1, TSPYL5, TTC23L, TTC8, TTI1, TUBB2A, TUSC1, TVP23B, TVP23C, TVP23C-CDRT4, TWIST2, TYK2, UACA,
UAP1, UBA6, UBE2D1, UBE2E1, UBE2E2, UBE2L3, UBE2L5, UBE2QL1, UBE3A, UBR5, UFM1, UNC13C, UNC5CL, USP10, USP15, USP24, USP3, USP33, USP44, USP50, USP6NL, USP8, UTP18, VAC14, VARS1,
VAV2, VAV3, VEZT, VGLL4, VIT, VPS13B, VPS13C, VPS13D, VPS36, VPS4B, VSTM2L, WAC, WARS2, WBP2NL, WDR26, WDR27, WDR36, WDR47, WDR5, WDR55, WEE1, WFDC10A, WFDC10B, WHRN, WNT4,
WNT5A, WT1, WWC2, WWOX, XKR8, XKR9, XPO4, XRCC5, XXYLT1, XYLT1, XYLT2, YDJC, YLPM1, YPEL2, ZC3H14, ZC3HAV1L, ZCCHC2, ZCWPW1, ZDHHC21, ZFAND1, ZFAT, ZFHX4, ZFP14, ZFP3, ZFP64,
ZIC4, ZKSCAN1, ZMAT2, ZMAT3, ZMAT4, ZMYM2, ZNF121, ZNF143, ZNF217, ZNF280D, ZNF3, ZNF366, ZNF426, ZNF438, ZNF486, ZNF488, ZNF506, ZNF609, ZNF638, ZNF652, ZNF667, ZNF668, ZNF679, ZNF710, ZNF722,
ZNF735, ZNF804B, ZNHIT6, ZNRF3, ZRANB2, ZSCAN21, ZWINT, ZYX

Study: PMC4028079
